Organism: Homo sapiens
Source: miEAA, miRBase Seed family mature

microRNAs (1):
- hsa-miR-1263

microRNA set: UGGUACC
